CALM2
Homo sapiens, miEAA, miRTarBase mature

microRNAs (59):
- hsa-miR-891b
- hsa-miR-302c-5p
- hsa-miR-890
- hsa-miR-5590-5p
- hsa-miR-613
- hsa-miR-4280
- hsa-miR-374c-5p
- hsa-miR-1304-5p
- hsa-miR-1-3p
- hsa-miR-8055
- hsa-miR-634
- hsa-miR-598-3p
- hsa-miR-369-3p
- hsa-miR-876-5p
- hsa-miR-4295
- hsa-miR-1911-5p
- hsa-miR-106a-3p
- hsa-miR-19a-5p
- hsa-miR-3666
- hsa-miR-19b-2-5p
- hsa-miR-653-5p
- hsa-miR-550b-2-5p
- hsa-miR-301a-3p
- hsa-miR-3167
- hsa-miR-6792-5p
- hsa-miR-4671-3p
- hsa-miR-619-3p
- hsa-miR-7851-3p
- hsa-miR-130b-3p
- hsa-let-7g-3p
- hsa-miR-206
- hsa-miR-1290
- hsa-miR-7856-5p
- hsa-miR-655-3p
- hsa-miR-4530
- hsa-miR-450b-5p
- hsa-miR-1227-3p
- hsa-miR-557
- hsa-miR-1827
- hsa-miR-943
- hsa-miR-1279
- hsa-miR-1246
- hsa-miR-454-3p
- hsa-miR-5580-3p
- hsa-miR-3680-3p
- hsa-miR-507
- hsa-miR-548an
- hsa-miR-130a-3p
- hsa-miR-6765-5p
- hsa-miR-3136-5p
- hsa-miR-1261
- hsa-let-7c-3p
- hsa-miR-301b-3p
- hsa-miR-4439
- hsa-miR-3613-3p
- hsa-miR-493-5p
- hsa-miR-6505-5p
- hsa-let-7a-2-3p
- hsa-miR-19b-1-5p
